Organism: Drosophila melanogaster
Source: Alliance of Genome Resources curated wild-type expression

Genes expressed here (2):
- dpp (decapentaplegic): (adult stage, in situ reporter) PMID:19118625
- Psn (Presenilin): (third instar larval stage, immunohistochemistry) PMID:19519249

Structure: axillary cord
A thickened, corrugated region of the posterior margin of the wing hinge. It has a crenellated appearance and harbors a single row of short, fine hairs (Bryant, 1975).
Identifier: FBbt:00004744
Parent terms: is a section of wing margin; part of wing hinge
